Organism: Homo sapiens
Source: KEA3, NetworKIN library
Content: substrates predicted by NetworKIN

Predicted substrates (174):
ABI1 ADRM1 AKT1 API5 ARHGAP17 ARHGDIA ARHGEF6 ARHGEF7 AURKA BAD BAIAP2 BCR BLNK BRAF BTK CAPN2 CASP3 CD4 CD44 CDC25A CDC42EP1 CDC42EP3 CDC42EP4 CFL2 CNTNAP1
CREB1 CRK CRKL CSK CTNNA1 CTNNB1 CTNND1 CTTN CUX1 DAPP1 DLG3 DNM1 DOCK2 DOK1 DPYSL2 DPYSL5 DUSP16 ECT2 EGFR EIF4B EP300 EPHA2 FARP2 FES FGD1
FLT1 FYN GIT2 GNG12 GRAP2 GRB10 HSPB1 ILK INSR IQGAP2 IRS1 IRS2 ITSN1 KALRN KHDRBS1 LCK LCP2 LIMK1 LYN MAP2K1 MAP2K2 MAP2K4 MAP2K7 MAP3K1 MAP3K11
MAP3K2 MAPK1 MAPK14 MAPK3 MAPK8 MBP MKNK1 MYC MYL2 MYL9 MYLK MYLK2 MYO18A NCK1 NCOA3 NF1 NF2 NHERF1 NUMB OCLN PACS1 PACSIN3 PAK2 PAK4 PAK5
PALS1 PARD3 PARD6A PEBP1 PIK3R1 PKN2 PLD1 PLEK PLXNA2 PLXNA3 PLXNA4 PRKCE PRKCI PRKCZ PRL PSMA5 PSMB3 PSMB6 PSMC2 PSMC4 PSMC5 PSMD1 PSMD11 PSMD14 PSMD9
PTK2B PTPN21 PXN RAF1 RAP1A RB1 RHOA RHOB RP1 RPS6 S1PR1 SH3GL2 SH3KBP1 SH3RF1 SH3RF3 SMAD2 SNX33 SORBS1 SORBS3 SOS1 SPRY2 SRC SRGAP1 SRSF1 SSH1
SSH2 SSH3 SYK SYN1 TAB1 TAX1BP1 TIAM1 TNIK TPCN1 TSC1 USP11 USP20 VASP VAV2 VCAN VCP VIM WASF2 WIPF1 YES1 YWHAB YWHAH YWHAZ ZHX2

Kinase: PAK2 (p21 (RAC1) activated kinase 2)
